microRNA set: chrX 72589988 72591579
Species: Mus musculus
Database: miEAA, miRBase Cluster precursor

microRNAs (2):
- mmu-mir-105
- mmu-mir-767
